Disease: platyspondylic dysplasia, Torrance type
Species: Homo sapiens
Database: GenCC gene-disease validity submissions
Identifier: MONDO:0007895

Genes (1):
- COL2A1 (collagen type II alpha 1 chain): definitive (autosomal dominant, ClinGen) PMID:3033664 PMID:7806485; supportive (autosomal dominant, Orphanet) PMID:15643621
